Organism: Homo sapiens
Source: DisGeNET, curated associations
Class: Disease or Syndrome

Associated genes (19):
- HRAS (HRas proto-oncogene, GTPase): score 1.00; CLINGEN, CTD, GENOMICS_ENGLAND, UNIPROT; 28 papers
- KRAS (KRas proto-oncogene, GTPase): score 0.60; CLINGEN, CTD; 4 papers
- MAP2K1 (mitogen-activated protein kinase kinase 1): score 0.55; CLINGEN, CTD; 1 papers
- PTPN11 (protein tyrosine phosphatase non-receptor type 11): score 0.55; CLINGEN, CTD; 1 papers
- BRAF (B-Raf proto-oncogene, serine/threonine kinase): score 0.54; CLINGEN, CTD; 2 papers
- MAP2K2 (mitogen-activated protein kinase kinase 2): score 0.54; CLINGEN, CTD; 1 papers
- RAF1 (Raf-1 proto-oncogene, serine/threonine kinase): score 0.32; CLINGEN; 1 papers
- RASA1 (RAS p21 protein activator 1): score 0.31; CLINGEN; 0 papers
- SOS1 (SOS Ras/Rac guanine nucleotide exchange factor 1): score 0.31; CLINGEN; 1 papers
- SHOC2 (SHOC2 leucine rich repeat scaffold protein): score 0.31; CLINGEN; 1 papers
- NRAS (NRAS proto-oncogene, GTPase): score 0.30; CLINGEN; 2 papers
- PPP1CB (protein phosphatase 1 catalytic subunit beta): score 0.30; CLINGEN; 0 papers
- RASA2 (RAS p21 protein activator 2): score 0.30; CLINGEN; 0 papers
- RIT1 (Ras like without CAAX 1): score 0.30; CLINGEN; 0 papers
- RRAS (RAS related): score 0.30; CLINGEN; 0 papers
- SOS2 (SOS Ras/Rho guanine nucleotide exchange factor 2): score 0.30; CLINGEN; 0 papers
- LZTR1 (leucine zipper like post translational regulator 1): score 0.30; CLINGEN; 0 papers
- MRAS (muscle RAS oncogene homolog): score 0.30; CLINGEN; 0 papers
- A2ML1 (alpha-2-macroglobulin like 1): score 0.30; CLINGEN; 0 papers

Disease: Costello syndrome (disorder)
UMLS: C0587248
